Relations of Homo sapiens ZNF821 in curated interaction databases, through Pathway Commons

ZNF821 interacts with ATM (IntAct/BioGRID) [PMID 25640309]; CCDC85B (IntAct/BioGRID/HPRD) [PMID 16189514]; CDCA7L (IntAct/BioGRID) [PMID 25416956]; DVL3 (IntAct/BioGRID) [PMID 32296183]; FXR1 (IntAct/BioGRID) [PMID 21653829]; LURAP1 (IntAct/BioGRID/HPRD) [PMID 16189514]; MBD3L2 (BioGRID) [PMID 33961781]; NRIP1 (IntAct) [PMID 35914814]; PIM2 (IntAct/BioGRID) [PMID 25416956]; RUNDC3A (IntAct/BioGRID) [PMID 32296183]; S100A6 (BioGRID) [PMID 33961781]; SMARCA2 (IntAct/BioGRID) [PMID 21653829]; SPG11 (IntAct).